Organism: Homo sapiens
Source: Harmonizome dataset GWASdb SNP-Disease Associations
Set type: disease
Association: gene-disease associations by manual GWAS curation
Measurement: genetic association by data aggregation from genome-wide association and other genetic association studies

Genes (51):
- PROCR (protein C receptor)
- EDEM2 (ER degradation enhancing alpha-mannosidase like protein 2)
- TRPC4AP (transient receptor potential cation channel subfamily C member 4 associated protein)
- MYH7B (myosin heavy chain 7B)
- GSS (glutathione synthetase)
- ACSS2 (acyl-CoA synthetase short chain family member 2)
- MMP24 (matrix metallopeptidase 24)
- PIGU (phosphatidylinositol glycan anchor biosynthesis class U)
- ITCH (itchy E3 ubiquitin protein ligase)
- CNBD2 (cyclic nucleotide binding domain containing 2)
- PHF20 (PHD finger protein 20)
- FER1L4 (fer-1 like family member 4 (pseudogene))
- NFS1 (NFS1 cysteine desulfurase)
- UQCC1 (ubiquinol-cytochrome c reductase complex assembly factor 1)
- ROMO1 (reactive oxygen species modulator 1)
- CPNE1 (copine 1)
- RBM12 (RNA binding motif protein 12)
- RALY (RALY heterogeneous nuclear ribonucleoprotein)
- SACK1C (scaffolding CK1 anchoring protein C)
- AHCY (adenosylhomocysteinase)
- PROC (protein C, inactivator of coagulation factors Va and VIIIa)
- ASIP (agouti signaling protein)
- EIF2S2 (eukaryotic translation initiation factor 2 subunit beta)
- EIF6 (eukaryotic translation initiation factor 6)
- GGT7 (gamma-glutamyltransferase 7)
- CHMP4B (charged multivesicular body protein 4B)
- ERCC3 (ERCC excision repair 3, TFIIH core complex helicase subunit)
- MAP3K2 (mitogen-activated protein kinase kinase kinase 2)
- GDF5 (growth differentiation factor 5)
- CYP27C1 (cytochrome P450 family 27 subfamily C member 1)
- GCKR (glucokinase regulator)
- NCOA6 (nuclear receptor coactivator 6)
- RBM39 (RNA binding motif protein 39)
- ERGIC3 (ERGIC and golgi 3)
- C20orf173 (chromosome 20 open reading frame 173)
- EPB41L1 (erythrocyte membrane protein band 4.1 like 1)
- AAR2 (AAR2 splicing factor)
- MYO7B (myosin VIIB)
- CBFA2T2 (CBFA2/RUNX1 partner transcriptional co-repressor 2)
- GPN1 (GPN-loop GTPase 1)
- IWS1 (interacts with SUPT6H, CTD assembly factor 1)
- ZNF512 (zinc finger protein 512)
- DLGAP4 (DLG associated protein 4)
- SPATA31H1 (SPATA31 subfamily H member 1)
- CEP250 (centrosomal protein 250)
- TP53INP2 (tumor protein p53 inducible nuclear protein 2)
- NDRG3 (NDRG family member 3)
- MTCL2 (microtubule crosslinking factor 2)
- SLC4A1AP (solute carrier family 4 member 1 adaptor protein)
- BAZ1B (bromodomain adjacent to zinc finger domain 1B)
- SPAG4 (sperm associated antigen 4)

Set: protein c deficiency
Link: http://jjwanglab.org/gwasdb/gwasdb2/gwasdb2/go_trait/DOID:3756
